# regulation of lymphocyte activation

Organism: Homo sapiens
Source: Gene Ontology annotations
Aspect: biological process
Further genes annotated only to more specific terms: 449
Evidence codes: IEA electronic annotation; NAS non-traceable author statement

Any process that modulates the frequency, rate or extent of lymphocyte activation.

Genes annotated directly (3):
- AXL (AXL receptor tyrosine kinase): involved in, IEA
- LCK (LCK proto-oncogene, Src family tyrosine kinase): involved in, NAS PMID:7852312
- LAX1 (lymphocyte transmembrane adaptor 1): involved in, IEA

Identifier: GO:0051249
Parent terms: is a regulation of leukocyte activation
Regulates: regulates lymphocyte activation
Child terms with annotated genes: regulation of natural killer cell activation (36); regulation of lymphocyte differentiation (193); regulation of lymphocyte proliferation (194); regulation of T cell activation (344); regulation of B cell activation (107); negative regulation of lymphocyte activation (145); positive regulation of lymphocyte activation (286); regulation of immunological synapse formation (4)
